Organism: Homo sapiens
Source: Enrichr library UK Biobank GWAS v1
Set type: genes mapped to variants associated with a trait
Resource: https://www.ukbiobank.ac.uk/tag/gwas/

Genes (21):
AIF1, BTN3A3, CDH9, CNTNAP2, COL11A2, CYP21A2, HLA-DOA, HLA-DQB1, MICB, MUC21, OR2H2, RPP21, SCAND3, TRIM27, TRIM31, TSBP1, UQCC2, ZFP57, ZKSCAN4, ZKSCAN8, ZNF184

Gene list: Eats other type of bread 1448 4
